Dorsal column degeneration
Homo sapiens, Human Phenotype Ontology gene annotations

Identifier: HP:0007006
Parent terms: is a Abnormal spinal cord dorsal column morphology

Genes with this phenotype in their diseases (2):
- ABCD1 (ATP binding cassette subfamily D member 1): Adrenomyeloneuropathy (ORPHA:139399, frequent)
- ATXN1 (ataxin 1): spinocerebellar ataxia type 1 (OMIM:164400)
